# FBXO48

Organism: Homo sapiens
Source: miEAA, miRTarBase mature

microRNAs (61):
hsa-miR-106b-5p, hsa-miR-1273h-5p, hsa-miR-1277-5p, hsa-miR-1292-3p, hsa-miR-149-3p, hsa-miR-17-5p, hsa-miR-190a-3p, hsa-miR-1913, hsa-miR-194-3p, hsa-miR-19a-3p, hsa-miR-19b-3p, hsa-miR-20a-5p, hsa-miR-20b-5p, hsa-miR-30b-3p, hsa-miR-3192-5p, hsa-miR-3199, hsa-miR-324-3p, hsa-miR-3613-3p, hsa-miR-365a-5p, hsa-miR-365b-5p, hsa-miR-3689a-3p, hsa-miR-3689b-3p, hsa-miR-3689c, hsa-miR-3689d, hsa-miR-377-5p,
hsa-miR-3926, hsa-miR-4258, hsa-miR-4313, hsa-miR-4438, hsa-miR-455-3p, hsa-miR-4640-5p, hsa-miR-4707-3p, hsa-miR-4707-5p, hsa-miR-4726-5p, hsa-miR-4728-5p, hsa-miR-4740-3p, hsa-miR-490-3p, hsa-miR-5011-5p, hsa-miR-519d-3p, hsa-miR-5694, hsa-miR-6083, hsa-miR-6086, hsa-miR-6134, hsa-miR-6499-3p, hsa-miR-6508-3p, hsa-miR-6516-5p, hsa-miR-6778-3p, hsa-miR-6779-5p, hsa-miR-6780a-5p, hsa-miR-6785-5p,
hsa-miR-6789-3p, hsa-miR-6799-5p, hsa-miR-6851-5p, hsa-miR-6880-5p, hsa-miR-6883-5p, hsa-miR-7106-5p, hsa-miR-7151-3p, hsa-miR-7847-3p, hsa-miR-7851-3p, hsa-miR-8052, hsa-miR-93-5p
